Anodontia
Homo sapiens, Enrichr library Rare Diseases AutoRIF ARCHS4 Predictions

Set type: genes associated with a disease
Resource: https://amp.pharm.mssm.edu/geneshot/

Genes (200):
SLC39A13, GAS6, ADAM9, DVL1, ZDHHC5, SEC16A, PXDC1, KIF13A, PTK7, PLXNA1, TEAD1, JUP, HTRA1, TSPAN9, FN1, COL12A1, LRP1, MMP14, EFEMP2, NDST1, EXT1, TFE3, ERF, SKI, TMEM184B,
KIF1C, CAPN1, SHC1, H6PD, EXT2, SLC12A4, MOGS, GALNT2, PDGFRB, ADAM15, MAP3K6, NACC1, SHB, CKAP4, KDM5C, MICALL1, CAPNS1, MAN1B1, SERPINH1, MYO1C, SCAF1, CTNND1, MYO1B, TPM4, GANAB,
POFUT2, TNS3, MYOF, P4HB, ATRN, EVC, INPPL1, MXRA8, RAB11FIP5, AKT1, COL16A1, BMP1, SBF1, PLOD1, TMBIM1, EIF4G1, PLCB3, APLP2, DVL3, ATN1, NFE2L1, SH3PXD2A, CHPF2, CTNNA1, PTPRK,
GRINA, ABL1, DAB2IP, AMOTL1, NCOR2, RAD23B, GBF1, PLXNB2, PTPN23, APP, CRTAP, PARVA, LAMP1, PNPLA6, MRC2, CYFIP1, GPR107, RHBDF1, TIMP2, ADGRA2, PIEZO1, RAB35, LASP1, AP3D1, VASN,
GTF3C1, BCL9L, SORBS3, RRBP1, AKT1S1, FKBP10, SLC4A2, IRS1, SLC39A7, COL6A2, NIBAN2, KIRREL1, FBXL19, CDC42EP1, LAMC1, SCRIB, INTS1, MARVELD1, DAG1, SEC61A1, CD151, SLC9A1, BCAR1, GIPC1, MAP4,
MINK1, SNX33, FLII, MGAT4B, SELENON, MPRIP, CNOT12, YAP1, CDC42BPB, BLTP2, MYH9, LRP5, SH3PXD2B, LAMB1, GPC1, FLNB, LTBP2, CLPTM1, LAMB2, SMG5, FKBP9, HDLBP, LMNA, ANKRD52, ZC3H7B,
SDF4, ARHGEF17, CD276, TTYH3, ACTN4, NOP9, PPARD, SERINC2, OSMR, MYO1E, HEG1, ECE1, SURF4, DAPK3, PRRC2A, EHD2, SMTN, UPF1, PLEKHM2, ITGB1, PHRF1, CHPF, FLNA, COL5A1, CYTH3,
ARHGEF11, LRP10, ZSWIM8, ACTN1, LZTS2, CD81, NUCB1, COL6A1, TAOK2, INF2, SUPT6H, CEP170B, TBC1D9B, ITPKC, CARM1, FSTL1, ARHGAP35, SDC1, TNRC18, NOTCH2, CENPB, TMEM63B, RAI1, ITGB5, CIC
